Gene list: MP_ABNORMAL_MITOCHONDRIAL_FISSION
Species: Mus musculus
Database: MSigDB 2026.2.Mm, Mammalian Phenotype Ontology
Description: anomaly in the expansion rate of the cellular organelles responsible for energy production by division
Exact source: MP:0006037

Members (11):
- Adck2 (aarF domain containing kinase 2)
- Bcl2l13 (BCL2 like 13)
- Gfm1 (G elongation factor, mitochondrial 1)
- Gt(ROSA)26Sor (gene trap ROSA 26, Philippe Soriano)
- Lbr (lamin B receptor)
- Lrrk2 (leucine-rich repeat kinase 2)
- mt-Nd6 (NADH dehydrogenase 6, mitochondrial)
- Serac1 (serine active site containing 1)
- Tmem135 (transmembrane protein 135)
- Ucp2 (uncoupling protein 2 (mitochondrial, proton carrier))
- Vcp (valosin containing protein)
